Organism: Sus scrofa
Source: Gene Ontology annotations
Aspect: molecular function
Evidence codes: IBA biological aspect of ancestor; IEA electronic annotation; ISS sequence or structural similarity

Genes annotated directly (2):
- ADSS1: enables, IEA; IBA; ISS
- ADSS2: enables, IEA; IBA

GO term: adenylosuccinate synthase activity
Catalysis of the reaction: L-aspartate + GTP + IMP = N(6)-(1,2-dicarboxyethyl)-AMP + GDP + 3 H+ + phosphate.
Identifier: GO:0004019
Parent terms: is a ligase activity, forming carbon-nitrogen bonds
